Organism: Homo sapiens
Source: miEAA, NPInter mature

microRNAs (5):
- hsa-miR-103a-2-5p
- hsa-miR-369-3p
- hsa-miR-199b-5p
- hsa-miR-425-5p
- hsa-miR-495-3p

microRNA set: NONHSAG008250
